Organism: Rattus norvegicus
Source: Rat Genome Database disease ontology annotations
Evidence codes: IDA direct assay; IEP expression pattern; IMP mutant phenotype; ISO sequence orthology

Genes annotated directly (79):
- Rapgef3 (Rap guanine nucleotide exchange factor 3): treatment, IDA PMID:24973766
- Cldn1 (claudin 1): IEP PMID:22001439
- Igfbp1 (insulin-like growth factor binding protein 1): IEP PMID:10827012
- Oxt (oxytocin/neurophysin I prepropeptide): IMP PMID:17826914
- Il10 (interleukin 10): ISO from CTD PMID:18277951 | treatment, IEP PMID:22341647
- Igfals (insulin-like growth factor binding protein, acid labile subunit): IEP PMID:10827012
- Il18 (interleukin 18): ISO PMID:19197224
- Serpina1 (serpin family A member 1): IEP PMID:12509927
- Cxcl2 (C-X-C motif chemokine ligand 2): IEP PMID:18391855
- Ptgs2 (prostaglandin-endoperoxide synthase 2): ISO from CTD PMID:15650120
- Slc6a4 (solute carrier family 6 member 4): IEP PMID:17711618
- Mmp9 (matrix metallopeptidase 9): IEP PMID:17156757
- Pomc (proopiomelanocortin): ISO from CTD PMID:2968671
- Gsk3b (glycogen synthase kinase 3 beta): IEP PMID:17686886
- Pde4b (phosphodiesterase 4B): IEP PMID:29693432
- Il1b (interleukin 1 beta): ISO from CTD PMID:18277951
- Ocln (occludin): IEP PMID:22001439
- Vdac2 (voltage-dependent anion channel 2): IEP PMID:23863682
- Tfpi (tissue factor pathway inhibitor): IEP PMID:15497025
- Prkcd (protein kinase C, delta): IEP PMID:16990486
- Ucn (urocortin): IEP PMID:16125201
- Gsta4 (glutathione S-transferase alpha 4): ISO PMID:22038048
- Mif (macrophage migration inhibitory factor): IEP PMID:14625478
- Ccnc (cyclin C): IEP PMID:16271231
- Rps6kb1 (ribosomal protein S6 kinase B1): IEP PMID:14695116
- Socs3 (suppressor of cytokine signaling 3): IEP PMID:12392283
- Tlr2 (toll-like receptor 2): ISO PMID:22634720
- Mtor (mechanistic target of rapamycin kinase): IDA PMID:20594757
- mt-Cytb (cytochrome b, mitochondrial): IDA PMID:3779466
- Eef1a1 (eukaryotic translation elongation factor 1 alpha 1): IEP PMID:23041468
- Pklr (pyruvate kinase L/R): IDA PMID:12417155
- Bax (BCL2 associated X, apoptosis regulator): treatment, IEP PMID:22153006
- Casp3 (caspase 3): treatment, IEP PMID:22153006
- Nr3c1 (nuclear receptor subfamily 3, group C, member 1): IEP PMID:11990926 | treatment, IDA PMID:19216853
- Cxcl3 (C-X-C motif chemokine ligand 3): IEP PMID:18391855
- Bad (BCL2-associated agonist of cell death): IEP PMID:15625305
- Igfbp7 (insulin-like growth factor binding protein 7): IEP PMID:11742840
- F3 (coagulation factor III, tissue factor): treatment, IEP PMID:31383607
- Pla2g4a (phospholipase A2 group 4A): IEP PMID:17483741
- Oxct1 (3-oxoacid CoA transferase 1): IEP PMID:15449568
- Plat (plasminogen activator, tissue type): ISO PMID:11525850
- Igf1r (insulin-like growth factor 1 receptor): IEP PMID:25186839
- Tac1 (tachykinin, precursor 1): ISO PMID:19797759
- Map1lc3a (microtubule-associated protein 1 light chain 3 alpha): IEP PMID:24730400
- Tacr1 (tachykinin receptor 1): ISO PMID:18523300
- Dll4 (delta like canonical Notch ligand 4): treatment, IEP PMID:28319529
- Cpb2 (carboxypeptidase B2): IDA PMID:15497025
- Hif1a (hypoxia inducible factor 1 subunit alpha): IEP PMID:19439119
- Cd86 (CD86 molecule): IEP PMID:20233162
- Igf1 (insulin-like growth factor 1): IEP PMID:10827012
- Fgfr1 (Fibroblast growth factor receptor 1): IEP PMID:9204964
- Lbp (lipopolysaccharide binding protein): IEP PMID:12435950
- Itgam (integrin subunit alpha M): treatment, IMP PMID:7568496
- Fga (fibrinogen alpha chain): IEP PMID:20664819
- Pdcd1 (programmed cell death 1): treatment, ISO PMID:29345058
- Grk2 (G protein-coupled receptor kinase 2): IEP PMID:29232706
- Tnfrsf10b (TNF receptor superfamily member 10b): IEP PMID:18019056
- Rapgef4 (Rap guanine nucleotide exchange factor 4): treatment, IDA PMID:24973766
- Ngf (nerve growth factor): IMP PMID:12133564
- Cd14 (CD14 molecule): IEP PMID:11829837; IEP PMID:12435950
- Mpo (myeloperoxidase): IEP PMID:22356815; ISO from CTD PMID:11996850
- Hmgb1 (high mobility group box 1): treatment, IEP PMID:20723408
- Mstn (myostatin): IEP PMID:11481237
- Becn1 (beclin 1): IEP PMID:24730400
- Nos2 (nitric oxide synthase 2): ISO from CTD PMID:15650120
- Cxcl1 (C-X-C motif chemokine ligand 1): IEP PMID:18391855
- Ccnd1 (cyclin D1): IEP PMID:17996899
- Mmp7 (matrix metallopeptidase 7): IEP PMID:15182445
- Tnf (tumor necrosis factor): ISO from CTD PMID:18277951 | treatment, IDA PMID:26152211
- Alb (albumin): disease progression, ISO PMID:23917657
- Serping1 (serpin family G member 1): treatment, ISO PMID:22447201
- Ncf2 (neutrophil cytosolic factor 2): IEP PMID:9329126
- Igfbp3 (insulin-like growth factor binding protein 3): IEP PMID:10827012
- Il6 (interleukin 6): ISO from CTD PMID:10431976
- Fyn (FYN proto-oncogene, Src family tyrosine kinase): IEP PMID:12353920
- Bcl2 (BCL2, apoptosis regulator): treatment, IEP PMID:22153006
- Crp (C-reactive protein): IEP PMID:20664819
- Il1a (interleukin 1 alpha): ISO from CTD PMID:10431976
- A2m (alpha-2-macroglobulin): IEP PMID:14960360

Further genes annotated to more specific terms (17):
- Eln (elastin)
- F7 (coagulation factor VII)
- Ercc2 (ERCC excision repair 2, TFIIH core complex helicase subunit)
- Sell (selectin L)
- Alox12 (arachidonate 12-lipoxygenase, 12S type)
- Il1r1 (interleukin 1 receptor type 1)
- Nfe2l2 (NFE2 like bZIP transcription factor 2)
- Pf4 (platelet factor 4)
- Hsf1 (heat shock transcription factor 1)
- Fgfr2 (fibroblast growth factor receptor 2)
- Vdr (vitamin D receptor)
- Irf5 (interferon regulatory factor 5)
- Ppbp (pro-platelet basic protein)
- Xpc (XPC complex subunit, DNA damage recognition and repair factor)
- Mbl2 (mannose binding lectin 2)
- Pparg (peroxisome proliferator-activated receptor gamma)
- Asip (agouti signaling protein)

Disease: Burns
Injuries to tissues caused by contact with heat, steam, chemicals (BURNS, CHEMICAL), electricity (BURNS, ELECTRIC), or the like.
Identifier: DOID:9007730
Synonyms: Burn
Parent terms: is a Wounds and Injuries
Child terms with annotated genes: Eye Burns (3); Inhalation Burns (3); Sunburn (6); Chemical Burns (6); Electric Burns (5)
